GO term: detection of chemical stimulus involved in sensory perception of bitter taste
Species: Xenopus tropicalis
Database: Gene Ontology annotations
Description: The series of events required for a bitter taste stimulus to be received and converted to a molecular signal.
Identifier: GO:0001580
Synonyms: bitter taste detection; perception of bitter taste, detection of chemical stimulus; perception of bitter taste, sensory transduction of chemical stimulus; sensory detection of bitter taste; sensory detection of chemical stimulus during perception of bitter taste; sensory transduction of bitter taste
Parent terms: is a detection of chemical stimulus involved in sensory perception of taste; part of sensory perception of bitter taste
Aspect: biological process
Evidence codes: IBA biological aspect of ancestor

Genes annotated directly: involved in, IBA (60):
t2r4 t2r8 tas2r45 t2r35 LOC100492564 t2r22 gnat2 t2r37 LOC100494404 t2r10 t2r52 t2r2 t2r38 t2r43 t2r34 t2r48 t2r42 LOC116411045 LOC101731190 t2r50 t2r46 tas2r4 t2r13 tas2r39 t2r20
t2r47 t2r25 LOC100495033 LOC108648843 LOC100486257 t2r21 t2r24 t2r19 t2r53 LOC100494566 t2r26 rtp3 tas2r7 t2r49 t2r14 t2r17 t2r36 rtp3b tas2r8 LOC101731479 rtp3e t2r9 t2r15 t2r7 t2r41
LOC100492238 t2r30 t2r23 t2r5 t2r6 tas2r13 t2r3 LOC100494870 LOC116407540 rtp3a.3
